# MP:0006074 abnormal retinal rod bipolar cell morphology

Organism: Mus musculus
Source: Enrichr library MGI Mammalian Phenotype 2017
Set type: genes associated with a phenotype

Genes (15):
Fat3, Crx, Dscaml1, Slc4a3, Cacna1f, Tlr4, Reln, Cfh, Gnb3, Cngb1, Sstr2, Dab1, Sstr1, Cabp4, Atoh7
